Ephrin type-B receptor 2 (EPHB2)
Therapeutic Target Database, clinical trial target

Gene: EPHB2
Synonyms: hEK5; Tyrosine-protein kinase receptor EPH-3; Tyrosine-protein kinase TYRO5; TYRO5; Renal carcinoma antigen NY-REN-47; Receptor protein-tyrosine kinase HEK5; EphB2 receptor tyrosine kinase; EphB2; EPTH3; EPHT3; EPH-like kinase 5; EPH tyrosine kinase 3; ELK-related tyrosine kinase; EK5; Developmentally-regulated Eph-related tyrosine kinase; DRT
Class: Kinase
EC number: EC 2.7.10.1
Function: The signaling pathway downstream of the receptor is referred to as forward signaling while the signaling pathway downstream of the ephrin ligand is referred to as reverse signaling. Functions in axon guidance during development. Involved in the guidance of commissural axons, that form a major interhemispheric connection between the 2 temporal lobes of the cerebral cortex. Also involved in guidance of contralateral inner ear efferent growth cones at the midline and of retinal ganglion cell axons to the optic disk. In addition to axon guidance, also regulates dendritic spines development and maturation and stimulates the formation of excitatory synapses. Upon activation by EFNB1, abolishes the ARHGEF15-mediated negative regulation on excitatory synapse formation. Controls other aspects of development including angiogenesis, palate development and in inner ear development through regulation of endolymph production. Forward and reverse signaling through the EFNB2/EPHB2 complex regulate movement and adhesion of cells that tubularize the urethra and septate the cloaca. May function as a tumor suppressor. Receptor tyrosine kinase which binds promiscuously transmembrane ephrin-B family ligands residing on adjacent cells, leading to contact-dependent bidirectional signaling into neighboring cells.

Drugs by highest clinical status
Phase 2: SEphB4-HSA; BVD-523 (inhibitor)
Phase 1: KO-947 (inhibitor); MK-8353 (inhibitor)
Investigative: SNEWIQPRLPQH (inhibitor); PMID19788238C66 (inhibitor); AMP-PNP (inhibitor); PMID23489211C20 (inhibitor)
